GO term: negative regulation of inositol phosphate biosynthetic process
Species: Homo sapiens
Database: Gene Ontology annotations
Description: Any process that decreases the rate, frequency or extent of inositol phosphate biosynthesis. Inositol phosphate biosynthetic processes are the chemical reactions and pathways resulting in the formation of an inositol phosphate, 1,2,3,4,5,6-cyclohexanehexol, with one or more phosphate groups attached.
Identifier: GO:0010920
Synonyms: negative regulation of inositol phosphate biosynthesis
Parent terms: is a negative regulation of phosphorus metabolic process; is a regulation of inositol phosphate biosynthetic process; is a negative regulation of carbohydrate metabolic process; is a negative regulation of alcohol biosynthetic process
Regulates: negatively regulates inositol phosphate biosynthetic process
Aspect: biological process
Evidence codes: IDA direct assay

Genes annotated directly (1):
- PLEK (pleckstrin): involved in, IDA PMID:7782310
